Organism: Homo sapiens
Source: Gene Ontology annotations
Aspect: cellular component
Evidence codes: NAS non-traceable author statement

Genes annotated directly (1):
- CPAP (centrosome assembly and centriole elongation protein): part of, NAS PMID:11003675

GO term: gamma-tubulin small complex
A complex usually comprising two gamma-tubulin molecules and two conserved non-tubulin proteins. Some gamma-tubulin small complexes are thought to be the repeating unit making up the core of the gamma-tubulin ring complex.
Identifier: GO:0008275
Synonyms: gammaTuSC
Parent terms: is a gamma-tubulin complex
